Organism: Homo sapiens
Source: Enrichr library Rummagene transcription factors
Set type: gene sets mined from supplementary tables of open-access papers
Resource: https://rummagene.com/

Genes (970):
MAF1, MIS18BP1, XPO1, MEPCE, TROAP, FKBP3, CDT1, H1-3, YEATS4, NFATC2IP, SETD5, ATP1B1, TPX2, FADS2, SINHCAF, WNK1, MGME1, METTL15, CDKN2C, BUB1B, BORA, PBK, UBL7, NUP155, PEX3,
TUBGCP3, AP1S2, PABIR2, LETM1, QPCTL, XRCC2, PITHD1, PTMA, CHEK2, CNPY3, PLEKHJ1, TICRR, EXO1, RRP1B, KIF18B, CDC20, PDCD10, CSE1L, CDCA7, FLVCR1, LMNB1, NEIL3, FIP1L1, POLD3, ZNF644,
LSM4, H4C15, CFAP20, FBXO4, TCEA1, LRR1, FADS1, H2AC8, FANCL, CENPN, SKA1, PBX3, MIS12, NXT1, BLOC1S1, MTCH2, POLR1E, KATNBL1, KCTD6, SMC1A, BCL7B, DNAJC11, CCDC138, PSMB9, MYO19,
NOL8, ZNF473, CCDC77, TMEM39B, CDCA2, DAG1, LRRC49, ESCO2, SNRPD1, SASS6, WDR53, RBL1, RCBTB2, ALG8, SLC37A2, MED9, H4C3, CSTF2T, POLE, MMS22L, TDP1, MAT2A, PTAR1, PCLAF, RCN2,
EME1, MTAP, TXNDC16, MAPDA, MRM3, RAD9A, AURKA, RRM2, MTFP1, FANCD2, TIFA, ALG5, RYK, LIN54, NFYA, TLN1, VCPKMT, ERP29, GEMIN4, CCDC18, TACC1, SNX5, POLQ, HPS3, DPYSL2,
CENPW, FBXO48, BAZ1B, NPC1, CENPL, ADAT1, H3C14, UHRF1, HNRNPL, CHTF8, UBE2C, TRAIP, SMAD4, TTK, ATAD3A, USP42, ZC3H14, U2SURP, SFR1, RFC2, CCNE1, GFER, SPC24, RBM4B, TIPIN,
RFC5, CHTF18, PTTG2, BTAF1, ATR, NCAPH, UBE2S, XRCC5, TMEM106C, PMS1, VPS29, SON, METTL2B, SRSF4, ZNF689, MAP3K20, TMED8, PRPF38A, MCM4, MTFR2, PPIL4, SPINDOC, RPS16, CACYBP, XRCC1,
PTBP1, EPC1, CCNA2, LSM5, THEM6, HROB, NUF2, CDC7, RRM1, MNS1, RACGAP1, H2BC5, PPME1, CMSS1, SRSF2, IRF3, NDC80, PALB2, SAPCD2, ORC6, DDX55, CHKA, PKIA, ZNF729, CKAP2L,
EXOSC3, RIC8A, H4C12, CENPM, SLC25A12, METTL21A, COLGALT1, KDELR2, HNRNPA2B1, RFC4, MCM3, EXOSC9, PGD, FANCM, CEP78, INTS7, FAM216A, RPS13, DEPDC1B, CHCHD2P9, SMYD4, CCNJ, NUP50, KIF2C, SRSF6,
ZWINT, DTYMK, MRPL11, KCTD9, UBE2T, HNRNPDL, RBBP6, NEMP1, RAD54L, GGH, NIF3L1, ITGB3BP, IMPDH2, SMPD4, NUP133, DNA2, KIAA1143, TFDP3, ERCC6L, IPO11, H4C2, TOE1, HAUS2, LRRC58, CCT6A,
PATL1, SAFB, NCAPG2, VRK1, CYP2R1, TMEM203, PPIL3, HMGXB4, OARD1, TONSL, DHX35, NABP2, TUBG1, NCAPD2, ATAD3B, DNAJC9, HACD3, FANCA, WDR62, UQCRC1, CWC15, UTP4, STT3B, SNRPD2, CDR2,
H4C4, USP1, ELAVL1, CABLES2, PKMYT1, STMN1, YLPM1, PPP5C, ZDHHC12, HMGN2, PIH1D1, RHNO1, MDC1, ORMDL1, NUCKS1, SHCBP1, FLAD1, CEP76, ANKRD10, GK5, H4C16, CEP55, RAD51, E2F1, SNRPB,
TSEN2, CLN6, AFMID, MAEA, CIAO1, SPDL1, UBALD2, ACSL3, PPWD1, FANCI, H4C5, WDR90, VPS13A, CDKN2AIP, DEPDC1, TIMELESS, RBM17, TIMM21, CENPA, TIAL1, CNOT9, KNL1, KDM4F, RAD1, KPNB1,
SGO1, MALT1, ARL6IP6, FAM76B, CHAF1A, MRPL57, MRPS34, TNPO1, GINS4, EXOSC8, UCHL5, KDM4D, CCT5, IQGAP3, EMSY, UBE3D, ATAD2, POLE2, NEK2, NUCLEOLIN, RPA1, TRIP13, MRPL15, CENPP, TMEM170A,
MND1, MATCAP2, PSMG2, LCMT2, H4C13, NUP205, AKAP8, FIGNL1, WRAP53, MRPL46, POFUT1, TK1, POLR3K, GPSM2, SP4, PIMREG, FASN, MRPS25, GEN1, PPP2R3B, SRSF10, TM9SF1, MAD2L1, CDK19, DARS2,
POU2F1, RHEBL1, AAAS, NUBP1, TUBA1C, TBC1D31, MIS18A, NUSAP1, CASKIN2, ARF6, STIL, SRSF3, MKI67, SLF1, NR2C2, FN3KRP, GMPPB, H2AC7, CISD2, H1-2, TACC3, MYBL1, ETFDH, NUP85, GART,
ASPM, CIT, NUMA1, ZGRF1, MAP3K5, TCF19, HNRNPA1L2, PIGK, RAD51D, SPATS2, GAS2L3, BUB1, TTF2, FANCC, POC1A, CDCA3, CENPO, PCNA, TAF5, KLF10, UBE2G2, PSMC3, FOXRED2, TRMT13, DCAKD,
MCM8, FANCE, SLC20A1, TYMS, ZNF99, SMC2, YWHAE, NUP37, SACK1D, POLD1, H3C13, PAQR4, GINS2, SAE1, SNRPA1, RTKN2, HSPD1, MFSD11, CISD1, LRRC40, TOPBP1, PEDS1, HNRNPR, CLSPN, DCK,
PRPF40A, CHAF1B, FOXRED1, KIF23, SENP3, BRIP1, DCLRE1C, NCAPD3, ACD, HSCB, E2F3, CDCA5, MAP3K7, KMT5A, KIF4B, GCLM, PPID, INCENP, SRRM2, LONP1, TMEM97, DONSON, DENND6A, NFE2L2, ESPL1,
TMEM116, THOC6, GPX4, RCC2, SPAG5, CLASP2, METTL2A, C2CD3, RBBP4, SMC5, AUNIP, SNRPA, CENPE, RBBP8, ANLN, SMC6, HJURP, EPS8, RPUSD1, CENPH, HLCS, FAF1, RBSN, RNASEH2B, EFNB2,
TSEN54, TUBB, AATF, FHOD1, EEF1B2, KIF2A, CBX5, ALYREF, GPANK1, VPS26B, DERL1, ENOPH1, TRMT6, LSM11, LIN9, PRELID3B, PAICS, POLE3, ELAC2, ABCB10, SAAL1, HEXIM1, SPC25, MCM6, PARPBP,
CASP2, HELLS, CEP44, ORC2, CDK5RAP1, H3C15, RSRC1, CENPF, MSH2, ERI2, UNG, TTI1, ARHGEF39, DDX11L8, PHIP, AKAP11, ZNF91, MED4, CMC2, ATF7IP, PASK, SF3A2, XPO4, TRIR, POP7,
PRC1, CALM2, MAZ, NAA16, CDC45, SRSF7, CEP89, PLK1, BLM, UBA2, ELAC1, SMC3, ODF2, RFC3, SMG9, HMGB2, DERA, OIP5, ACAD9, KIF5B, XTBD1, SIVA1, E2F7, NAV2, ZNF180,
EFCAB11, UMPS, CRKL, CHERP, UBAP2, SMCHD1, DUT, ZNF208, OBI1, RNF168, PDXP, CEP85, NUP88, STIM1, RABL6, NSD2, CEP72, SART3, CENPU, WDR6, USP37, LBR, TIMM13, TENT4A, CDC25C,
CNBP, RAD18, NEDD1, MBOAT1, HMGB1, CENPI, ZWILCH, CKAP2, MASTL, RANBP1, POLA2, NUDT15, CCDC150, GTF3A, MCM2, CRY1, CDC23, DHX9, HASPIN, SUV39H2, LUC7L2, MTF2, SPCS3, LNPK, INSIG1,
BARD1, DBF4, AP3M2, TEX30, PDS5A, SUV39H1, VAPB, DDIAS, ADPGK, PIGX, SLC3A2, ATAD5, PGAM5, IER3IP1, MYB, TMPO, TUBA1B, TADA1, CHAMP1, CKS1B, CHSY1, FAM24A, GMNN, CDC25B, PLK4,
INIP, RBM14, SHQ1, FOXM1, KIF15, SGO2, SFXN1, COQ2, CDCA4, RAD21, GINS1, DCLRE1B, H4C14, EED, CTDSPL2, ISG20L2, ICMT, SCLT1, CTCF, ETAA1, RTTN, DEPDC5, E2F8, KIFC1, ZMYND19,
CYP4V2, FEN1, CCHCR1, NUP210, NRGN, KIF14, RAD54B, RPLP2, FANCB, ORC1, RECQL4, NSUN6, PDS5B, CCDC34, SRSF11, RAP2A, NCAPH2, KIF11, RMI1, NDC1, SLC43A2, DSN1, CEP20, RAD23A, H2AC4,
AURKB, MUTYH, CYP20A1, MELK, H4C6, MCM10, CSTF1, TSN, GTF3C5, PIGU, MSH6, DDX12P, NDE1, ALDH16A1, H2BC13, MYH9, NAP1L4, EFCAB7, TCERG1, TPM3, RANBP3, H4C1, MCM5, PSMF1, RFWD3,
CNTLN, TRIM33, PM20D2, CCNB2, PDSS1, RASSF1, MYBL2, FAAP24, LRRC8A, PCNT, KIF4A, GLRX5, XRCC3, CEP135, KIF18A, TRIM59, H4C8, PIGW, SIRT1, KAT8, SRSF1, DDX10, HAUS8, PNRC2, ATAD3C,
FBXO5, TEDC1, WDR76, STARD7, BSG, TCOF1, PXMP2, LSM14B, BRCA2, GLOD4, NOP58, CDCA8, TUBB4B, SRPRA, NUP153, METTL4, MED30, RCCD1, ARHGAP11A, H4C9, CCM2, CEP295, ERI1, ZNF367, CDC6,
BIRC5, PPAT, UBAC2, GSTCD, HCFC1, PEDS1-UBE2V1, CCNB1, ANAPC11, H4C11, CEP57, YTHDF1, RNPS1, TXNL4A, RPL39L, RAD51AP1, PRKDC, SLC25A10, BCL2L12, CIP2A, UBE3A, DCAF1, TRAF2, CREBZF, HIRIP3, NUP214,
DGCR8, SAFB2, MTRFR, HAUS3, DOLPP1, NANP, CDC27, FANCG, NET1, CHRAC1, HNRNPA0, HNRNPA1, BRD9, CEP152, CDC25A, DERPC, KPNA2, H3C2, MIF4GD, MCMBP, PTTG1, DZIP3, SLC7A1, COPS8, ASF1B,
PSMC3IP, TFDP1, SLC16A1, SKA3, FAM111A, TOMT, NAA11, WEE1, HSPE1, TTLL4, TSEN15, AP4M1, CDCA7L, DHX15, POLD2, SHARPIN, RER1, NASP, KIF24, DEK, TOP2A, AGTPBP1, LRRC45, TDRD3, NOP56,
CCNF, WRNIP1, FMNL3, MTHFD2, TERF1, RBM14-RBM4, SPICE1, CLCN7, GTSE1, ZNF107, IPO9, TPGS2, DSCC1, NDUFS1, WDHD1, LEMD3, TPRKB, TECR, PPIG, AGPAT5, CCDC14, MAP3K3, SHMT1, POLA1, PTPDC1,
CKAP5, LIG1, HAUS5, ARID3B, KDM4E, MRPL51, FBXO45, TMEM237, DMTF1, HMBS, ADAT2, MRM2, ING2, CHEK1, TUBGCP5, PLAGL2, CENPK, KCNK5, HSPA14, GUSB, RFC1, CCT7, PTTG3P, PCGF6, TMEM258,
DTL, STAG1, DIAPH3, HPF1, HLTF, ASH2L, TBC1D15, POLE4, DDX20, CDKN3, CABIN1, CKS2, ANP32B, TSR3, H2AX, KIF20A, RPAIN, SLBP, DNMT1, PI4KA, RUNX1, NOLC1, LMNB2, TASOR, SLC25A40,
PTP4A2, CHD7, FKBP5, ORC3, MSH5, GINS3, IMMT, FAM24B, CBX1, NOM1, MCM7, RIF1, KDM6A, LRRC14, SART1, NUP107, LARP7, RAB8A, GATAD2A, SUMO2, RNASEH2C, HNRNPA1L3, METTL15P1, SUN2, RPA2,
DDX11, DDX24, BRIX1, CPAP, CHCHD2, BRD8, RPP30, MRGBP, EZH2, MRPS11, DDX39A, USP5, CBX3, NUP93, H2AZ1, RNASEH2A, NCAPG, ADSS2, RHEB, LRTOMT

Gene set: PMC4067464-onc2013378x3.xls-Sheet1-Supplementary Table 1 Top 1000 E2F4 Chip-Seq Targets That Are Repressed By P53 E2F4
Study: PMC4067464
